Organism: Homo sapiens
Source: Enrichr library HMDB Metabolites
Set type: enzymes and proteins linked to a metabolite
Resource: http://www.hmdb.ca/downloads

Genes (58):
- NDUFB11 (NADH:ubiquinone oxidoreductase subunit B11)
- CYC1 (cytochrome c1)
- UQCRFS1 (ubiquinol-cytochrome c reductase, Rieske iron-sulfur polypeptide 1)
- SDHC (succinate dehydrogenase complex subunit C)
- COXFA4L2 (cytochrome c oxidase hypoxia associated subunit FA4L2)
- ETFDH (electron transfer flavoprotein dehydrogenase)
- MT-ND4 (mitochondrially encoded NADH dehydrogenase 4)
- UQCRC2 (ubiquinol-cytochrome c reductase core protein 2)
- NDUFB2 (NADH:ubiquinone oxidoreductase subunit B2)
- NDUFB1 (NADH:ubiquinone oxidoreductase subunit B1)
- UQCRQ (ubiquinol-cytochrome c reductase complex III subunit VII)
- NDUFA11 (NADH:ubiquinone oxidoreductase subunit A11)
- LAMTOR2 (late endosomal/lysosomal adaptor, MAPK and MTOR activator 2)
- UQCRC1 (ubiquinol-cytochrome c reductase core protein 1)
- NDUFB4 (NADH:ubiquinone oxidoreductase subunit B4)
- NDUFB5 (NADH:ubiquinone oxidoreductase subunit B5)
- NDUFC1 (NADH:ubiquinone oxidoreductase subunit C1)
- NDUFB3 (NADH:ubiquinone oxidoreductase subunit B3)
- NDUFA6 (NADH:ubiquinone oxidoreductase subunit A6)
- NDUFA2 (NADH:ubiquinone oxidoreductase subunit A2)
- NDUFA12 (NADH:ubiquinone oxidoreductase subunit A12)
- MT-ND2 (mitochondrially encoded NADH dehydrogenase 2)
- SDHB (succinate dehydrogenase complex iron sulfur subunit B)
- NDUFA7 (NADH:ubiquinone oxidoreductase subunit A7)
- NDUFS4 (NADH:ubiquinone oxidoreductase subunit S4)
- COXFA4 (cytochrome c oxidase associated subunit FA4)
- NDUFS6 (NADH:ubiquinone oxidoreductase subunit S6)
- UQCRH (ubiquinol-cytochrome c reductase hinge protein)
- NDUFA9 (NADH:ubiquinone oxidoreductase subunit A9)
- NDUFA5 (NADH:ubiquinone oxidoreductase subunit A5)
- MT-ND1 (mitochondrially encoded NADH dehydrogenase 1)
- NDUFS2 (NADH:ubiquinone oxidoreductase core subunit S2)
- UQCRB (ubiquinol-cytochrome c reductase binding protein)
- NDUFAB1 (NADH:ubiquinone oxidoreductase subunit AB1)
- NDUFS5 (NADH:ubiquinone oxidoreductase subunit S5)
- NDUFA3 (NADH:ubiquinone oxidoreductase subunit A3)
- NDUFS1 (NADH:ubiquinone oxidoreductase core subunit S1)
- NDUFS7 (NADH:ubiquinone oxidoreductase core subunit S7)
- NDUFA8 (NADH:ubiquinone oxidoreductase subunit A8)
- NDUFV1 (NADH:ubiquinone oxidoreductase core subunit V1)
- SDHA (succinate dehydrogenase complex flavoprotein subunit A)
- UQCR11 (ubiquinol-cytochrome c reductase, complex III subunit XI)
- NDUFV3 (NADH:ubiquinone oxidoreductase subunit V3)
- SDHD (succinate dehydrogenase complex subunit D)
- MT-ND4L (mitochondrially encoded NADH 4L dehydrogenase)
- NDUFB8 (NADH:ubiquinone oxidoreductase subunit B8)
- NDUFB9 (NADH:ubiquinone oxidoreductase subunit B9)
- NDUFA13 (NADH:ubiquinone oxidoreductase subunit A13)
- NDUFV2 (NADH:ubiquinone oxidoreductase core subunit V2)
- NDUFA10 (NADH:ubiquinone oxidoreductase subunit A10)
- NDUFS3 (NADH:ubiquinone oxidoreductase core subunit S3)
- NDUFB7 (NADH:ubiquinone oxidoreductase subunit B7)
- NDUFB6 (NADH:ubiquinone oxidoreductase subunit B6)
- NDUFB10 (NADH:ubiquinone oxidoreductase subunit B10)
- MT-ND6 (mitochondrially encoded NADH dehydrogenase 6)
- NDUFS8 (NADH:ubiquinone oxidoreductase core subunit S8)
- NDUFA1 (NADH:ubiquinone oxidoreductase subunit A1)
- NDUFC2 (NADH:ubiquinone oxidoreductase subunit C2)

Gene set: QH2 (HMDB01304)
